# aniridia 2

Organism: Homo sapiens
Source: GenCC gene-disease validity submissions

Genes (1):
- ELP4 (elongator acetyltransferase complex subunit 4): limited (autosomal dominant, Genomics England PanelApp) PMID:24290376; strong (autosomal dominant, G2P) PMID:17679951 PMID:19793656

Identifier: MONDO:0014937
